Structure: presumptive 1st axillary sclerite
Species: Drosophila melanogaster
Database: Alliance of Genome Resources curated wild-type expression
Description: Region of the wing disc that will develop into the 1st axillary sclerite.
Identifier: FBbt:00084738
Parent terms: is a anlage; is a cuboidal/columnar epithelium; part of wing hinge primordium

Genes expressed here (1):
- Ten-m (Tenascin major): (wandering third instar larval stage, immunohistochemistry) PMID:9142491
